# ABpraappa

Organism: Caenorhabditis elegans
Source: WormBase anatomy annotations

embryonic cell

Genes expressed here (7):
- egl-18 (Putative transcription factor egl-18): WBPaper00004833
- elt-6 (Transcription factor elt-6): WBPaper00040986; WBPaper00004833
- hcp-3 (Histone H3-like centromeric protein hcp-3): uncertain, WBPaper00005281
- hlh-2 (Helix-loop-helix protein hlh-2): WBPaper00002826
- nhr-2 (Nuclear hormone receptor family member nhr-2): uncertain, WBPaper00002779
- pes-1 (Forkhead box protein pes-1): WBPaper00001926
- ten-1 (EGF-like domain-containing protein;Teneurin-1;Tox-GHH domain-containing protein): WBPaper00025239

Genes expressed here: WBPaper00040986 (37):
- attf-4 (AT hook-containing protein attf-4)
- C25D7.10 (TPT domain-containing protein)
- C50F7.5 (Basic proline-rich protein)
- cdc-5L (Cell division cycle 5-like protein)
- ceh-21 (Homeobox protein ceh-21)
- ceh-41 (Homeobox domain-containing protein)
- ceh-43 (Homeobox domain-containing protein;Homeobox protein ceh-43)
- cep-1 (Transcription factor cep-1)
- dhhc-10 (Palmitoyltransferase)
- die-1 (C2H2-type domain-containing protein)
- dpl-1 (Transcription factor dpl-1)
- dsl-1 (Delta-like protein dsl-1)
- eef-1A.1 (Elongation factor 1-alpha)
- egl-27 (Egg-laying defective protein 27;GATA-type domain-containing protein)
- gadr-1 (pseudo)
- lin-1 (ETS domain-containing protein)
- lin-26 (Transcription factor lin-26)
- madf-10 (MADF domain-containing protein)
- moe-3 (CCCH-type zinc finger protein moe-3)
- myrf-2 (Myelin regulatory factor homolog 2, N-terminal)
- nfyb-1 (Nuclear transcription factor Y subunit nfyb-1)
- nhr-171 (Nuclear receptor domain-containing protein)
- nhr-25 (Nuclear hormone receptor family member nhr-25)
- nhr-49 (NR LBD domain-containing protein;Nuclear hormone receptor family member nhr-49)
- pax-3 (Paired box protein 3 homolog)
- pbrm-1 (Bromo domain-containing protein;HMG box domain-containing protein)
- pha-4 (Defective pharyngeal development protein 4)
- R144.3 (C2H2-type domain-containing protein)
- rbm-26 (C3H1-type domain-containing protein;RRM domain-containing protein)
- saeg-2 (Suppressor of activated egl-4 protein 2)
- sdz-28 (BTB domain-containing protein)
- sdz-38 (C2H2-type domain-containing protein)
- sma-9 (Transcription factor sma-9)
- sup-37 (C2H2-type domain-containing protein)
- swsn-7 (ARID domain-containing protein;SWI/SNF chromatin remodeling complex subunit swsn-7)
- unc-130 (Forkhead box protein unc-130)
- zip-8 (bZIP transcription factor 8)

Identifier: WBbt:0006035
Parent terms: is a embryonic cell
